Regadenoson
Homo sapiens, DSigDB

Evidence: approved drug, PubChem bioassay activity

Targets (1):
- ADORA2A (adenosine A2a receptor)
